GO term: clathrin coat disassembly
Species: Macaca mulatta
Database: Gene Ontology annotations
Description: The disaggregation of a clathrin coat into its constituent components; results in stripping or removing the clathrin coat from clathrin-coated vesicles (CCV) before fusing with their targets. CVVs transport cargo from plasma membrane and trans-Golgi to the endosomal system.
Identifier: GO:0072318
Synonyms: clathrin-coat disassembly; clathrin-coat uncoating; clathrin-coated vesicle uncoating
Parent terms: is a vesicle uncoating; part of clathrin-dependent endocytosis
Child terms with annotated genes: synaptic vesicle uncoating (1)
Aspect: biological process
Evidence codes: IBA biological aspect of ancestor; IEA electronic annotation

Genes annotated directly (3):
- GAK (cyclin G associated kinase): involved in, IBA; IEA
- HSPA8 (heat shock protein family A (Hsp70) member 8): involved in, IEA; IBA
- LOC709412 (heat shock cognate 71 kDa protein-like): involved in, IBA

Further genes annotated to more specific terms (1):
DNAJC6
